retinoic acid biosynthetic process
Sus scrofa, Gene Ontology annotations

The chemical reactions and pathways resulting in the biosynthesis of retinoic acid, one of the three components that makes up vitamin A.

Identifier: GO:0002138
Synonyms: retinoic acid anabolic process; retinoic acid biosynthesis
Parent terms: is a diterpenoid biosynthetic process; is a retinoic acid metabolic process; is a monocarboxylic acid biosynthetic process
Child terms with annotated genes: 9-cis-retinoic acid biosynthetic process (4)
Aspect: biological process
Evidence codes: IEA electronic annotation

Genes annotated directly (2):
- ALDH1A3 (aldehyde dehydrogenase 1 family member A3): involved in, IEA
- RBP1 (retinol binding protein 1): involved in, IEA

Further genes annotated to more specific terms (3):
ALDH1A1, ALDH1A2, DHRS9
